Transcription factor: Zfp13 (zinc finger protein 13)
Species: Mus musculus
Database: TFLink, small-scale evidence

Targets (1):
- Mpv17l (Mpv17 transgene, kidney disease mutant-like): inferred by curator [TRRUST]; PMID 20231359, 29087512
